# phosphatidylinositol binding

Organism: Aspergillus nidulans FGSC A4
Source: Gene Ontology annotations
Aspect: molecular function
Evidence codes: IBA biological aspect of ancestor; IEA electronic annotation

Binding to an inositol-containing glycerophospholipid, i.e. phosphatidylinositol (PtdIns) and its phosphorylated derivatives.

Genes annotated directly (3):
- ANIA_02236 (lipid-binding SYLF domain-containing protein): enables, IBA
- ANIA_04168 (SYLF and SH3 domain-containing protein): enables, IBA
- ANIA_10288 (uncharacterized protein): enables, IBA

Genes annotated directly: enables, IBA; IEA (4):
ANIA_03594, ANIA_10350, ANIA_10732, rgsC

Genes annotated directly: enables, IEA (18):
- ANIA_07030 (phosphatidylinositol-3-phosphate-binding protein BEM1)
- ANIA_02224 (retromer subunit VPS17)
- mvp1 (sorting nexin Mvp1)
- ANIA_01768 (uncharacterized protein)
- ANIA_10594 (sorting nexin-3)
- ANIA_04406 (putative integral ER membrane protein Scs2)
- pld3 (phospholipase D)
- snx4
- ANIA_00777 (uncharacterized protein)
- ANIA_05710 (VHS domain protein)
- hulA
- vps27 (ESCRT-0 subunit protein VPS27)
- ANIA_01280 (putative VPS9 domain protein)
- hse1
- snx41
- ANIA_05787 (GTPase-activating protein BEM3)
- ANIA_04551 (uncharacterized protein)
- npc2

Identifier: GO:0035091
Synonyms: phosphoinositide binding
Parent terms: is a anion binding
